ZSCAN2 (zinc finger and SCAN domain containing 2)
Homo sapiens, ChEA3 tissue library, pancreas

Content: genes co-expressed with the factor in samples of this tissue

Co-expressed genes (300):
B3GALT1, ACVR2B, N4BP2, IPO5P1, PCDHA10, CLDN19, ARMH4, SPMIP5, DNMT3A, SLC2A14, HUNK, KDM5B, ZIK1, CTNND2, RAB11FIP4, ZBTB10, PHTF1, ZNF711, ZNF518B, CDH7, DPY19L3, GREB1, FBN3, ZNF682, PCDHGB4,
AMOT, ZNF660, STX3, CCDC8, ZNF813, ZFP42, SELENOP, ZNF486, RNF152, HTR1E, DPP10, PCDHB5, ZBTB39, TRIM71, TP53INP1, DAB1, CECR2, GHR, PCDHB2, ASGR1, ZNF329, SOX11, COL4A6, PTPRD, IGF2BP1,
ZSCAN29, GUCY1A2, IREB2, ADAMTS18, LIN28B, ACSS3, FZD3, TDG, LRIG3, SRSF12, CCNJ, DPYSL4, SALL2, SMIM10L2A, LAMA1, AASS, TET1, ZNF677, ADAMTS16, ZNF286A, PROX1, LRP6, SCUBE3, TTC6, NR6A1,
PBX1, ZNF48, ZNF100, CCDC141, BCL7A, HIC2, PTPN5, UNC13C, ZNF124, PGM3, CAMK2D, KCNH7, KDM6A, ZNF606, AGPAT4, ZNF730, GYG2, TRIM24, LNX2, ELAPOR2, PRTG, FRAS1, ZNF516, RAB33B, HACD3,
ARID3A, SESN3, ZNF3, NLGN4X, ADGRV1, FLRT2, BMF, ZNF268, EDA, WASF3, MAML3, MDGA2, NRAP, GTF2IP4, SALL4, GRIP1, FREM2, MYH10, PLA2G12B, LYPD6B, ZNF738, AKR1D1, LRP2, PLD5, ZMYM2,
ZNF626, AGO1, OR4E1, SLC30A10, FNBP1L, ANKS1B, CSRP2, PRXL2A, ZNF71, AC104131.1, ZKSCAN2, TYRO3, WNK3, ZG16, ZNF254, KIAA1958, BSDC1, ZNF608, PTPRG, TMEM200C, ATP2B1, KCTD16, SEMA6A, INPP5F, MEX3A,
LIN28A, SACK1F, CPN1, HCN4, COL4A5, ADGRL2, DENND2A, CDH2, SPATA7, HAO2, MTTP, HEPH, L1TD1, OR4E2, KLHL24, MDM2, IRGQ, SMAD5, PABPC4L, RND2, CNKSR2, ADAMTS19, WSCD1, GDF11, SKIDA1,
SOX4, LAPTM4B, AMHR2, FAT3, ZDBF2, MAPK6, PLEKHM3, KRABD5, GLDC, ARL5B, ALPK3, FLRT3, YAF2, ZKSCAN7, KLB, STXBP4, ZNF197, MAGED2, NREP, SLC2A3, KARS1P2, SLC30A7, C5, RBSN, ARID3B,
NAALAD2, GPC6, EPB41L5, ELAVL2, SNX30, CDH6, KCNH5, AGBL4, ZNF578, SINHCAF, SCN7A, SERPINA11, CASTOR2, TENM4, ALDH6A1, KANK1, MACROH2A2, TRPC4, CXXC4, SLC35F1, APELA, QPRT, TUBA1A, HRK, LIN7A,
PLEKHA8, FZD5, KIT, MYCN, ARHGAP28, APOE, F2, GALNT16, MAGED4B, ZNF627, MCC, RP11-366M4.19, RP11-275A14.1, TAFA2, CUX2, GCNT1, DIXDC1, RELN, TENM3, GYS2, LGSN, RP11-366M4.14, SLAIN1, DSP, PCDH10,
CERS4, ZNF649, ATXN7L3B, OTX2, CFAP107, KLHDC2, VWCE, CTB-179I1.2, HNF4A, SBK1, OCLN, TMEM65, METTL9, PELI2, JPH3, NOCT, LEMD3, COL19A1, SOX6, DENND2C, LIPG, RWDD2A, TTN, KLHL7, ROBO1,
ZNF140, USP22, SLC16A10, TMTC4, MSI1, CGA, PCDHA6, PRLHR, LRRN2, PARD6G, C8orf34, DCAF12L2, SLC19A3, CA14, DIPK2A, GAL3ST3, ANOS2P, BMPR1A, DSC2, BEND5, UGT3A1, SNX19P1, FAM53C, TMCC1, MANBA
